TNFRSF13C (Homo sapiens): relations recorded in MSigDB transcription factor motif sets

TNFRSF13C has its expression controlled by PAX4; SP1; ZEB1.